Organism: Homo sapiens
Source: Harmonizome dataset GeneRIF Biological Term Annotations
Set type: biological term
Association: gene-biological term associations from literature-supported statements describing functions of genes
Measurement: association by literature curation

Genes (10):
TP53 SPN FOXP1 RELA TCF21 IGH OXT BMP2 CCND1 DKC1

Gene list: sitedependent
